MutLbeta complex
Rattus norvegicus, Gene Ontology annotations

A heterodimer involved in the recognition of base-base and small insertion/deletion mismatches. In human the complex consists of two subunits, MLH1 and PMS1.

Identifier: GO:0032390
Synonyms: MLH1/PMS1 complex
Parent terms: is a mismatch repair complex; is a nuclear protein-containing complex
Aspect: cellular component
Evidence codes: IEA electronic annotation; ISO sequence orthology

Genes annotated directly (2):
- Mlh1 (mutL homolog 1): part of, ISO
- Pms1 (PMS1 homolog 1, mismatch repair system component): part of, IEA; ISO
